N4bp1
Mus musculus, miEAA, miRTarBase mature

microRNAs (11):
- mmu-miR-1197-3p
- mmu-miR-136-5p
- mmu-miR-149-5p
- mmu-miR-15a-5p
- mmu-miR-19b-3p
- mmu-miR-301b-3p
- mmu-miR-3086-3p
- mmu-miR-362-5p
- mmu-miR-541-5p
- mmu-miR-667-3p
- mmu-miR-758-3p
